Organism: Homo sapiens
Source: GeneSigDB
Tissue: Breast
Study organism: Human
Platform: affy_U133A
Source paper: PMID 18366635, Table11

Genes (26):
- AHNAK (AHNAK nucleoprotein)
- BBS4 (Bardet-Biedl syndrome 4)
- BTG3 (BTG anti-proliferation factor 3)
- CA12 (carbonic anhydrase 12)
- CXCR4 (C-X-C motif chemokine receptor 4)
- DAPK1 (death associated protein kinase 1)
- E2F3 (E2F transcription factor 3)
- GATA3 (GATA binding protein 3)
- JADE2 (jade family PHD finger 2)
- KLHDC3 (kelch domain containing 3)
- KRT7 (keratin 7)
- MAPK3 (mitogen-activated protein kinase 3)
- MCM5 (minichromosome maintenance complex component 5)
- MED13L (mediator complex subunit 13L)
- MELK (maternal embryonic leucine zipper kinase)
- METRN (meteorin, glial cell differentiation regulator)
- NME3 (NME/NM23 nucleoside diphosphate kinase 3)
- PDE4B (phosphodiesterase 4B)
- PISD (phosphatidylserine decarboxylase)
- SCCPDH (saccharopine dehydrogenase (putative))
- SREK1 (splicing regulatory glutamic acid and lysine rich protein 1)
- SRPK1 (SRSF protein kinase 1)
- SSR1 (signal sequence receptor subunit 1)
- STIL (STIL centriolar assembly protein)
- THNSL2 (threonine synthase like 2)
- TSPAN31 (tetraspanin 31)

Signature: Breast_Natowicz08_30genes_HighestValueV(s)
Table 1: Top 30 probes. Thirty probes of highest value v(s).
